GO term: CMP biosynthetic process
Species: Canis lupus familiaris
Database: Gene Ontology annotations
Description: The chemical reactions and pathways resulting in the formation of CMP, cytidine monophosphate.
Identifier: GO:0009224
Synonyms: CMP anabolism; CMP biosynthesis; CMP formation; CMP synthesis
Parent terms: is a pyrimidine ribonucleoside monophosphate biosynthetic process; is a pyrimidine ribonucleotide biosynthetic process; is a CMP metabolic process
Aspect: biological process
Evidence codes: IEA electronic annotation

Genes annotated directly: involved in, IEA (4):
- DCK (deoxycytidine kinase)
- UCK2 (uridine-cytidine kinase 2)
- UCKL1 (uridine-cytidine kinase 1 like 1)
- UCK1 (uridine-cytidine kinase 1)
